Organism: Caenorhabditis elegans
Source: WormEnrichr library Anatomic Associations WormBase 2018
Set type: genes associated with an anatomical structure

Genes (53):
ace-2, acr-15, acr-2, asic-1, cam-1, ceh-14, ceh-43, chdp-1, coq-8, dcar-1, dgn-1, dkf-1, dkf-2, dop-1, dop-6, eat-4, egl-47, fmi-1, frpr-18, gcy-12, glr-1, gpa-14, gpa-9, hlh-14, inx-13,
inx-19, inx-3, inx-7, lgc-57, lin-11, mir-124, mpz-1, nhr-83, npr-17, npr-2, ntr-1, ntr-2, pax-3, pxn-2, qui-1, ser-1, ser-3, snet-1, snf-11, sra-6, ugt-50, unc-36, unc-53, unc-6, unc-7,
unc-73, unc-9, zig-5

Set: PVQ(WBbt:0006976)
